Disease: Legius syndrome
Species: Xenopus laevis
Database: Alliance of Genome Resources disease annotations
Description: A RASopathy characterized by multiple cafe-au-lait macules and possible skin fold freckling without neurofibromas, optic gliomas, or Lisch nodules that has material basis in heterozygous mutation in the SPRED1 gene on chromosome 15q14.
Identifier: DOID:0070484
Synonyms: LGSS; neurofibromatosis type 1-like syndrome; NF1-like syndrome; NFLS; SPRED1-RELATED DISORDER
Parent terms: is a autosomal dominant disease; is a RASopathy; is a Cafe-au-Lait Spots
Evidence codes: IEA electronic annotation

Associated genes (2):
- spred1.L (sprouty related, EVH1 domain containing 1 L homeolog): implicated via orthology, IEA based on SPRED1 (Hsa)
- spred1.S (sprouty related, EVH1 domain containing 1 S homeolog): implicated via orthology, IEA based on SPRED1 (Hsa)
